import into nucleus
Gallus gallus, Gene Ontology annotations

The directed movement of substances into the nucleus.

Identifier: GO:0051170
Synonyms: nuclear import; nuclear translocation
Parent terms: is a nucleocytoplasmic transport
Child terms with annotated genes: RNA import into nucleus (3); protein import into nucleus (57)
Aspect: biological process
Evidence codes: IEA electronic annotation

Genes annotated directly (1):
- UBE2I (ubiquitin conjugating enzyme E2 I): involved in, IEA

Further genes annotated to more specific terms (57):
- NUP85 (nucleoporin 85)
- NUTF2 (nuclear transport factor 2)
- STAT3 (signal transducer and activator of transcription 3)
- AKIRIN2 (akirin 2)
- KPNA5 (karyopherin subunit alpha 5)
- PRICKLE1 (prickle planar cell polarity protein 1)
- E2F3 (E2F transcription factor 3)
- FAM53B (family with sequence similarity 53 member B)
- IPO9 (importin 9)
- NUP107 (nucleoporin 107)
- LOC776067 (E3 SUMO-protein ligase RanBP2-like)
- NUP35 (nucleoporin 35)
- KPNA7 (karyopherin subunit alpha 7)
- GPN1 (GPN-loop GTPase 1)
- TPR (translocated promoter region, nuclear basket protein)
- SQSTM1 (sequestosome 1)
- TNPO1 (transportin 1)
- APPL2 (adaptor protein, phosphotyrosine interacting with PH domain and leucine zipper 2)
- KPNA6 (karyopherin subunit alpha 6)
- EIF4ENIF1 (eukaryotic translation initiation factor 4E nuclear import factor 1)
- IPO13 (importin 13)
- HEATR3 (HEAT repeat containing 3)
- NUP188 (nucleoporin 188)
- PTTG1IP2 (PTTG1IP family member 2)
- NUP155 (nucleoporin 155)
- IPO7 (importin 7)
- ATF2 (activating transcription factor 2)
- NUP88 (nucleoporin 88)
- FAM53A (family with sequence similarity 53 member A)
- SNUPN (snurportin 1)
- NUP62CL (nucleoporin 62 C-terminal like)
- TERT (telomerase reverse transcriptase)
- IPO5 (importin 5)
- NUP153 (nucleoporin 153)
- IPO11 (importin 11)
- IPO4 (importin 4)
- NUP133 (nucleoporin 133)
- NUP50 (nucleoporin 50)
- PTTG1IP (PTTG1 interacting protein)
- KPNA1 (karyopherin subunit alpha 1)
- KPNA2 (karyopherin subunit alpha 2)
- KPNB1 (karyopherin subunit beta 1)
- NOTCH1 (notch 1)
- POM121C (POM121 transmembrane nucleoporin C)
- PHB2 (prohibitin 2)
- RAN (RAN, member RAS oncogene family)
- TNPO3 (transportin 3)
- NUP160 (nucleoporin 160)
- KPNA3 (karyopherin subunit alpha 3)
- SPRN
- STK4 (serine/threonine kinase 4)
- IPO8 (importin 8)
- NUP93 (nucleoporin 93)
- NUP214 (nucleoporin 214)
- NUP98 (nucleoporin 98)
- HIKESHI (Hikeshi, heat shock protein nuclear import factor)
- KPNA4 (karyopherin subunit alpha 4)
